Organism: Homo sapiens
Source: ChEA3, ARCHS4 co-expression library
Content: the 300 genes whose expression follows the factor's most closely across public RNA-seq samples

Co-expressed genes (300):
RAPGEF1 PPP1R9B NUCB1 MKNK2 WDR81 ESRRA MAN2B1 LGALS9 MYO9B GNAI2 EHBP1L1 TMEM259 RAB35 PLEKHM2 NEURL4 ZBTB7B TFEB TNIP1 CTSZ ARAP1 ZNF710 KLF13 WDTC1 IRF5 ANXA6
USP19 CLCN7 CSNK1G2 SDF4 RXRA SBNO2 SZRD1 VPS51 ATXN7L3 OGFR UPF1 PFKL ISY1-RAB43 PKN1 PLEKHO2 PNPLA6 INPPL1 CSK PBX2 SH3BP1 NFE2L1 UBTF ACADVL CLUH ZNF865
MGAT1 GRN MOGS OGDH LAMP1 VASP STAT6 NOP9 ARHGEF11 PSAP FLII NADK GRK2 TYK2 LRP10 PINK1 PPP6R1 RCC1L TNFRSF1A CTDNEP1 OPLAH SUN2 REPIN1 SH3BP5L GMIP
AP1B1 TFE3 POLDIP2 ABCD1 DNM2 SLC38A10 NMTRS-TGA3-1 IGHD1-1 IGHD1-14 IGHD1-20 IGHD1-26 IGHD1-7 IGHD1OR15-1A IGHD1OR15-1B IGHD2-21 IGHD4-11 IGHD4-17 IGHD4-23 IGHD4-4 IGHD4OR15-4A IGHD4OR15-4B IGHD5-12 IGHD5-18 IGHD5-24 IGHD5-5
IGHD5OR15-5A IGHD5OR15-5B IGHD6-13 IGHD6-19 IGHD6-25 IGHD6-6 IGHD7-27 IGHVIII-22-2 TRBD1 TRDD1 TRDD2 TRDD3 TRIM60P10Y ELOCP4 PARP10 IGHD3OR15-3A IGHD3OR15-3B TSPY21P KRTAP5-14P MAP3K11 UNC93B1 STK40 SEPTIN9 ELOCP13 MTND3P3
KIF1C TSPY16P IGHD2OR15-2A IGHD2OR15-2B HLA-A APH1A CMTR1 ARHGEF2 NFKB2 ANXA11 BTBD2 YWHAEP2 SMG5 ELOCP9 ZSWIM8 DCAF15 ARHGDIA MAPKAPK2 RAB5C TNFRSF14 PHRF1 CDY8P TRIM25 TLN1 GLYR1
SRC DGCR2 EFHD2 ZYX SIPA1 NELFB MFN2 CHPF2 CTDSP1 TAOK2 MTND3P20 LAP3 PPP1R18 SLC15A3 CIC CHMP4B MID1IP1 FCGRT FURIN U2AF2 KIAA2013 FBRS CARM1 MYO18A TCIRG1
GRAMD1A CCAR2 FAM53B GRINA ERF PLXND1 TBC1D2B PCBP2 PGAP6 CCDC71 PLEKHO1 NACC1 LSP1 EMILIN2 DAPK3 DOK3 ARHGAP30 MLEC SLC25A6 ARHGEF10L HDAC5 PTPN6 PLXNB2 ELF4 CENPB
FBXL19 SIGLEC1 KIAA0040 PRKACA KDM5C SPI1 CEBPB DNASE1L1 PITPNM1 AP5B1 IGKV2D-36 SIRPA PGAM2 TTYH3 RAB43 TPCN1 WDR1 REXO1 ELOCP10 ELOCP34 PCBP1 IGF2R H6PD ANAPC2 GALNT2
GAA GUCD1 RIN3 SLC16A3 BLTP2 MVP PPP1R12C MYO1E PACSIN2 RPS6KA1 ASB2 STRN4 TLE5 MYO1G KLF16 NCF1C NRROS SORBS3 KCNQ1 ARHGEF18 MSN SART1 GAK ABHD17A USP5
HCK ZC3H7B KHNYN TGFB1 AKT1 SBF1 ATP13A1 ZNF787 GNB2 MAP7D1 RNF31 BRK1P2 TBC1D9B ZDHHC5 CRIPTOP1 SMCR8 LZTS2 BAG6 CYBA LCP1 ARHGAP4 SNRNP70 SREBF2 MPEG1 ACIN1
LILRB2 TKT COQ8A GTPBP1 MOB3A USP9YP24 LASP1 ACADS MEF2D ENGASE RFTN1 TBC1D14 GTPBP6 EEF2 ACO2 SLC12A7 STAC3 WAS FMNL1 ADD1 MLLT6 FOXO4 TRIOBP CAPN15 SCAF1

Transcription factor: ZBED1 (zinc finger BED-type containing 1)
